# negative regulation of phosphorylation (GO:0042326)

Organism: Danio rerio
Source: FishEnrichr library GO Biological Process GeneRIF Predicted zscore
Set type: genes predicted for the term from their co-expression with genes already linked to it

Genes (70):
- agt (angiotensinogen)
- aldh1l1 (aldehyde dehydrogenase 1 family, member L1)
- apela (apelin receptor early endogenous ligand)
- asb11 (ankyrin repeat and SOCS box containing 11)
- atp1a1a.1 (ATPase Na+/K+ transporting subunit alpha 1a, tandem duplicate 1)
- atp2b1a (ATPase plasma membrane Ca2+ transporting 1a)
- bptf (bromodomain PHD finger transcription factor)
- brd2a (bromodomain containing 2a)
- cat (catalase)
- ccnd1 (cyclin D1)
- ccne1 (cyclin E1)
- cdt1 (chromatin licensing and DNA replication factor 1)
- cntn1b (contactin 1b)
- cry4 (cryptochrome circadian regulator 4)
- cxadr (CXADR cell adhesion molecule)
- cxcr4a (C-X-C motif chemokine receptor 4a)
- cyp26a1 (cytochrome P450 family 26 subfamily A member 1)
- ddx39ab (DExD-box helicase 39Ab)
- dio1 (iodothyronine deiodinase 1)
- dio2 (iodothyronine deiodinase 2)
- dkc1 (dyskerin pseudouridine synthase 1)
- dvl2 (dishevelled segment polarity protein 2)
- elavl1a (ELAV like RNA binding protein 1a)
- elovl2 (ELOVL fatty acid elongase 2)
- epha4b (eph receptor A4b)
- etv4 (ETS variant transcription factor 4)
- f10 (coagulation factor X)
- foxh1 (forkhead box H1)
- galnt3 (UDP-N-acetyl-alpha-D-galactosamine:polypeptide N-acetylgalactosaminyltransferase 3 (GalNAc-T3))
- gdf3 (growth differentiation factor 3)
- gna11a (G protein subunit alpha 11a)
- her7 (hairy and enhancer of split related-7)
- il6st (interleukin 6 cytokine family signal transduce)
- ippk (inositol-pentakisphosphate 2-kinase)
- kif5ba (kinesin family member 5B, a)
- leg1.1 (liver-enriched gene 1, tandem duplicate 1)
- leg1.2 (liver-enriched gene 1, tandem duplicate 2)
- macf1a (microtubule actin crosslinking factor 1a)
- met (MET proto-oncogene, receptor tyrosine kinase)
- mych (myelocytomatosis oncogene homolog)
- nipblb (NIPBL cohesin loading factor b)
- orai1b (ORAI calcium release-activated calcium modulator 1b)
- pi4kaa (phosphatidylinositol 4-kinase, catalytic, alpha a)
- pip5k1aa (phosphatidylinositol-4-phosphate 5-kinase, type I, alpha, a)
- plrg1 (pleiotropic regulator 1)
- plxnb2a.1 (plexin b2a, tandem duplicate 1)
- pou5f3 (POU domain, class 5, transcription factor 3)
- ppargc1a (peroxisome proliferator-activated receptor gamma, coactivator 1 alpha)
- rac1a (Rac family small GTPase 1a)
- ret (ret proto-oncogene receptor tyrosine kinase)
- sdc2 (syndecan 2)
- shbg (sex hormone-binding globulin)
- slc16a1b (solute carrier family 16 member 1b)
- slc16a7 (solute carrier family 16 member 7)
- slco1d1 (solute carrier organic anion transporter family, member 1D1)
- sox19a (SRY-box transcription factor 19a)
- sox3 (SRY-box transcription factor 3)
- sptan1 (spectrin alpha, non-erythrocytic 1)
- stm (starmaker)
- tbx16 (T-box transcription factor 16)
- tcf3a (transcription factor 3a)
- tfa (transferrin-a)
- tfr2 (transferrin receptor 2)
- tjp2b (tight junction protein 2b (zona occludens 2))
- vgll4l (vestigial like 4 like)
- vox (ventral homeobox)
- vrtn (vertebrae development associated)
- wt1a (WT1 transcription factor a)
- zbtb4 (zinc finger and BTB domain containing 4)
- znf574 (zinc finger protein 574)
